# ADORA1

Organism: Homo sapiens
Source: miEAA, NPInter mature

microRNAs (13):
- hsa-miR-1301-3p
- hsa-miR-224-3p
- hsa-miR-30b-3p
- hsa-miR-30c-1-3p
- hsa-miR-30c-2-3p
- hsa-miR-3155a
- hsa-miR-3192-5p
- hsa-miR-4254
- hsa-miR-4314
- hsa-miR-493-3p
- hsa-miR-522-3p
- hsa-miR-762
- hsa-miR-885-3p
